# EFTUD2

Organism: Homo sapiens
Source: Harmonizome dataset Pathway Commons Protein-Protein Interactions
Set type: interacting protein
Association: protein-protein associations from low-throughput or high-throughput protein-protein interaction data
Measurement: association by data aggregation

elongation factor Tu GTP binding domain containing 2. This gene encodes a GTPase which is a component of the spliceosome complex which processes precursor mRNAs to produce mature mRNAs. Mutations in this gene are associated with mandibulofacial dysostosis with microcephaly. Multiple transcript variants encoding different isoforms have been found for this gene. [provided by RefSeq, Apr 2012] (NCBI Entrez Gene Database, 9343)

Genes (2567):
A1CF, AAK1, AAMP, AAR2, AARS1, AARSD1, AASS, ABCB7, ABCD1, ABCD3, ABCE1, ABCF1, ABCF2, ABCF3, ABT1, ACACA, ACADM, ACADS, ACAT1, ACBD3, ACIN1, ACLY, ACO2, ACOT13, ACOT8,
ACOT9, ACOX1, ACP1, ACSL5, ACSM2B, ACSM3, ACTA1, ACTA2, ACTB, ACTBL2, ACTC1, ACTG1, ACTG2, ACTL6A, ACTN1, ACTN2, ACTN3, ACTN4, ACTR1A, ACTR1B, ACTR2, ACTR3, ADAMTSL4, ADD1, ADD3,
ADGRF5, ADK, ADNP, AFDN, AFG2A, AFG2B, AFG3L2, AGBL1, AGL, AGO1, AGO2, AGO3, AGPAT5, AGRN, AHCTF1, AHCY, AHNAK, AHSA1, AIFM1, AIMP1, AIMP2, AIRE, AK2, AKAP1, AKAP8,
AKAP8L, AKR1C1, AKR7A2, ALAD, ALB, ALDH18A1, ALDH1B1, ALDH1L2, ALDH2, ALDH3A2, ALDH8A1, ALDH9A1, ALDOA, ALDOC, ALKBH7, ALPI, ALYREF, AMPD1, ANAPC1, ANAPC2, ANAPC4, ANAPC7, ANK2, ANKFY1, ANKHD1,
ANKRD17, ANLN, ANP32A, ANP32B, ANXA1, ANXA11, ANXA2, ANXA4, ANXA7, ANXA8, ANXA8L1, AP1B1, AP1G2, AP2A1, AP2A2, AP2B1, AP2M1, AP2S1, AP3B1, AP3D1, APBB1IP, APEH, APEX1, API5, APOB,
APOBEC3B, APOBEC3C, APOE, APRT, AQR, ARAP1, ARCN1, ARF1, ARF4, ARF5, ARF6, ARFGEF2, ARFIP1, ARG1, ARGLU1, ARHGAP21, ARHGAP4, ARHGEF1, ARHGEF2, ARHGEF6, ARHGEF7, ARID1A, ARL1, ARL2, ARPC3,
ARPC4, ARPC5L, ARR3, ARRB1, ARRB2, ARSB, ASAH1, ASB1, ASCC3, ASF1A, ASF1B, ASPH, ASS1, ATAD1, ATAD3A, ATAD3C, ATG16L1, ATG3, ATG4A, ATG4B, ATG7, ATIC, ATL3, ATM, ATP1A1,
ATP1A2, ATP1A3, ATP1A4, ATP2A1, ATP2A2, ATP2A3, ATP2B1, ATP2B2, ATP2B3, ATP2B4, ATP4A, ATP5F1A, ATP5F1B, ATP5F1C, ATP5F1D, ATP5ME, ATP5MF, ATP5MG, ATP5PB, ATP5PD, ATP5PO, ATP6V1A, ATP6V1B2, ATP6V1G2, ATP6V1H,
ATP9A, ATR, ATRX, ATXN10, ATXN2L, AUH, AURKA, AURKB, AZGP1, AZI2, BABAM1, BABAM2, BAG2, BAG4, BAG6, BAIAP2L1, BASP1, BAZ1A, BCAP31, BCAS2, BCKDHA, BCL2L2-PABPN1, BCL7C, BCLAF1, BCR,
BEND5, BID, BLM, BLVRB, BMI1, BMP2K, BMS1, BOLA2, BRD2, BRD4, BRD7, BRD8, BRI3BP, BRIX1, BROX, BSG, BTAF1, BUB1, BUB1B, BUB3, BUD23, BUD31, BYSL, BZW1, BZW2,
C18orf32, C19orf53, C1QBP, C8orf33, C9orf78, CA2, CACYBP, CAD, CALCOCO2, CALD1, CALM1, CALML5, CALR, CAMK1D, CAMK2D, CAMK2G, CAMKK2, CAND1, CANX, CAP1, CAPG, CAPN1, CAPN2, CAPNS1, CAPRIN1,
CAPZA1, CAPZA2, CAPZB, CARD10, CARD9, CARM1, CARS1, CASC3, CAT, CAVIN1, CAVIN3, CBL, CBR3, CBS, CBX3, CCAR1, CCDC117, CCDC12, CCDC124, CCDC59, CCDC86, CCDC88C, CCDC9, CCN1, CCNA2,
CCNB1, CCNB2, CCNO, CCNT1, CCT2, CCT3, CCT4, CCT5, CCT6A, CCT7, CCT8, CD2AP, CD2BP2, CDC16, CDC20, CDC23, CDC25C, CDC27, CDC37, CDC40, CDC42, CDC5L, CDC73, CDK1, CDK11A,
CDK12, CDK13, CDK17, CDK2, CDK2AP1, CDK3, CDK4, CDK5, CDK7, CDK9, CDKN1A, CDKN1B, CDKN1C, CDKN2AIP, CDSN, CEBPZ, CELF1, CELF2, CENPV, CEP97, CEPT1, CFL1, CGN, CHCHD1, CHCHD3,
CHD1L, CHD3, CHD4, CHD6, CHD7, CHD8, CHEK1, CHERP, CHI3L1, CHLSN, CHMP2A, CHMP4B, CHORDC1, CHTF18, CHTOP, CHUK, CIRBP, CIZ1, CKAP4, CKAP5, CKB, CKS1B, CKS2, CLASP1, CLGN,
CLIC1, CLIC2, CLIC5, CLINT1, CLNS1A, CLP1, CLPB, CLTA, CLTB, CLTC, CLTCL1, CMAS, CNBP, CNN2, CNN3, CNOT1, CNOT10, CNOT11, CNOT12, CNOT3, CNOT6, CNP, CNTRL, COA6, COASY,
COBLL1, COIL, COL17A1, COL8A1, COLGALT1, COMT, COPA, COPB1, COPB2, COPE, COPG1, COPG2, COPRS, COPS3, COPS5, COPS6, COQ8A, CORO1B, CORO1C, CORO7, COX6C, COXFA4, CPNE1, CPNE3, CPS1,
CPSF1, CPSF2, CPSF3, CPSF4, CPSF6, CPSF7, CPT1A, CRKL, CRNKL1, CRYBG1, CSDE1, CSE1L, CSK, CSNK1A1, CSNK1A1L, CSNK2A1, CSNK2A2, CSNK2B, CSTA, CSTB, CSTF1, CSTF2, CSTF3, CTCF, CTNNA1,
CTNNB1, CTNND1, CTPS1, CTPS2, CTSA, CTSD, CTSH, CTTN, CUL1, CUL3, CUL4A, CUL4B, CUL5, CWC15, CWC22, CWF19L1, CYCS, CYFIP1, CYFIP2, CYP2C8, CYP4Z2P, CYRIA, CYRIB, DAB2, DAP3,
DARS1, DARS2, DAZAP1, DBN1, DBR1, DCD, DCTN1, DCTN2, DDB1, DDOST, DDR1, DDRGK1, DDX1, DDX17, DDX18, DDX19A, DDX19B, DDX20, DDX21, DDX23, DDX24, DDX27, DDX28, DDX39A, DDX39B,
DDX3X, DDX3Y, DDX41, DDX42, DDX46, DDX47, DDX5, DDX50, DDX52, DDX54, DDX55, DDX56, DDX6, DECR1, DEK, DENND3, DEPDC7, DFFA, DGAT2L7P, DGKE, DGKZ, DHCR24, DHCR7, DHRS2, DHX15,
DHX16, DHX30, DHX33, DHX35, DHX36, DHX38, DHX57, DHX8, DHX9, DIAPH1, DIAPH3, DIDO1, DIMT1, DIS3, DKC1, DLAT, DLD, DLST, DMAP1, DNAAF4, DNAH1, DNAH2, DNAJA1, DNAJA2, DNAJA3,
DNAJB1, DNAJB11, DNAJB6, DNAJC10, DNAJC13, DNAJC7, DNAJC9, DNM1, DNM1L, DNM2, DNM3, DNMT1, DOCK1, DOCK2, DOCK5, DOCK7, DOCK8, DOK1, DOK6, DOK7, DPF2, DPM1, DPM3, DPY30, DPYSL2,
DRG1, DSC1, DSC2, DSG1, DSG4, DSP, DST, DTYMK, DUS3L, DUT, DYNC1H1, DYNC1I2, DYNC1LI1, DYNC1LI2, DYNLL1, E2F3, EAPP, EBNA1BP2, ECD, ECH1, ECPAS, ECT2, EDC4, EEA1, EED,
EEF1A1, EEF1A2, EEF1B2, EEF1D, EEF1E1, EEF1G, EEF2, EEFSEC, EGFR, EHD1, EHD4, EHHADH, EHMT1, EIF2A, EIF2AK2, EIF2AK4, EIF2B4, EIF2D, EIF2S1, EIF2S2, EIF2S3, EIF3A, EIF3B, EIF3C, EIF3D,
EIF3E, EIF3F, EIF3G, EIF3H, EIF3I, EIF3K, EIF3L, EIF3M, EIF4A1, EIF4A2, EIF4A3, EIF4B, EIF4E, EIF4ENIF1, EIF4G1, EIF4G2, EIF4G3, EIF4H, EIF5, EIF5A, EIF5A2, EIF5B, EIF6, ELAVL1, ELF2,
ELMO2, ELP1, EMD, EMG1, EML4, ENAH, ENO1, ENO2, ENOX2, EP400, EPB41, EPB41L1, EPB41L2, EPB41L3, EPB41L5, EPDR1, EPN1, EPPK1, EPRS1, EPS15, EPS15L1, EPS8L2, ERAL1, ERCC1, ERCC3,
ERCC6L, ERGIC3, ERH, ERI1, ERLIN1, ERLIN2, ESD, ESF1, ESPL1, ESR1, ESR2, ESRP2, ESYT1, ESYT2, ETF1, ETFA, ETV6, EWSR1, EXOC1, EXOC2, EXOC3, EXOC4, EXOC5, EXOC7, EXOSC1,
EXOSC10, EXOSC2, EXOSC3, EXOSC4, EXOSC5, EXOSC6, EXOSC9, EZH2, EZR, F7, F8, FAF1, FAF2, FAM120A, FAM91A1, FANCD2, FANCI, FAR1, FARP1, FARSA, FARSB, FASN, FASTKD2, FAU, FBL,
FBXO22, FBXW7, FBXW8, FDFT1, FEN1, FER, FERMT1, FERMT3, FGFBP1, FHOD1, FIP1L1, FKBP4, FKBP5, FKBP8, FKBPL, FLCN, FLG2, FLII, FLNA, FLNB, FLNC, FLOT1, FLOT2, FMR1, FN1,
FNIP1, FOLR1, FOXK1, FOXK2, FSCN1, FTO, FTSJ3, FUBP1, FUBP3, FUS, FXR1, FXR2, FYCO1, FYTTD1, G3BP1, G3BP2, G6PD, GABARAP, GABARAPL1, GABARAPL2, GAK, GALE, GALK1, GANAB, GAPDH,
GAR1, GARS1, GART, GATAD2A, GATAD2B, GCC2, GCDH, GCN1, GDI2, GEMIN4, GEMIN5, GEMIN6, GFAP, GFPT1, GFPT2, GLA, GLRX3, GLUD1, GLYR1, GM2A, GMDS, GMPPA, GMPS, GNA12, GNA13,
GNA14, GNAI2, GNAI3, GNAL, GNAO1, GNAS, GNAT3, GNB1, GNB1L, GNB2, GNB3, GNB4, GNL2, GNL3, GOLGA2, GOLGA7, GOLGB1, GOLM1, GP1BB, GPAM, GPATCH4, GPC4, GPC6, GPD2, GPI,
GPKOW, GPN1, GPRC5A, GPS2, GRB2, GRB7, GRK2, GRK3, GRK5, GRSF1, GRWD1, GSDME, GSK3A, GSK3B, GSN, GSPT1, GSTK1, GSTO1, GSTP1, GTF2B, GTF2E1, GTF2E2, GTF2F2, GTF2I, GTF3C1,
GTF3C2, GTF3C3, GTF3C4, GTF3C5, GTPBP1, GTPBP10, GTPBP2, GTPBP4, GUCY2F, GUF1, GULP1, GVINP1, GYG1, GYS1, H1-0, H1-1, H1-10, H1-2, H1-3, H1-4, H1-5, H2AC1, H2AC19, H2AC21, H2AC4,
H2AC6, H2AC7, H2AZ2, H2BC11, H2BC12, H2BC12L, H2BC13, H2BC17, H2BC21, H2BC3, H2BC7, H3-3A, H3-4, H3C2, H4C6, HACD3, HACL2, HADHA, HADHB, HARS1, HARS2, HASPIN, HAT1, HAUS7, HBA2,
HBE1, HBG1, HBG2, HBS1L, HBZ, HCFC1, HDAC1, HDAC2, HDAC5, HDAC6, HDGF, HDLBP, HEATR1, HEATR3, HEBP1, HELLS, HEXIM1, HEXIM2, HIC2, HIGD1A, HINFP, HIP1, HIP1R, HIRA, HK1,
HK2, HKDC1, HLA-B, HLTF, HMGA1, HMGB1, HMGB2, HMGB3, HNF4A, HNRNPA0, HNRNPA1, HNRNPA1L2, HNRNPA2B1, HNRNPA3, HNRNPAB, HNRNPC, HNRNPCL1, HNRNPD, HNRNPDL, HNRNPF, HNRNPH1, HNRNPH2, HNRNPH3, HNRNPK, HNRNPL,
HNRNPLL, HNRNPM, HNRNPR, HNRNPU, HNRNPUL1, HNRNPUL2, HOMER1, HOMER3, HP1BP3, HPRT1, HPSE, HRNR, HS2ST1, HSD17B10, HSD17B4, HSDL2, HSP90AA1, HSP90AA2P, HSP90AA4P, HSP90AB1, HSP90AB2P, HSP90AB4P, HSP90B1, HSPA12A, HSPA1B,
HSPA1L, HSPA4, HSPA4L, HSPA5, HSPA6, HSPA7, HSPA8, HSPA9, HSPB1, HSPD1, HSPE1, HSPG2, HSPH1, HTATSF1, HUWE1, HYOU1, IARS1, IDE, IDH1, IDH2, IDH3A, IDH3B, IDH3G, IDI1, IDS,
IFI16, IGF2BP1, IGF2BP2, IGF2BP3, IGF2R, IGHA1, IGHG1, IGHG2, IGHM, IGKC, IGKV1-5, IK, IKBIP, IKBKB, IKBKE, IKBKG, ILF2, ILF3, ILK, ILKAP, IMMT, IMP3, IMPA1, IMPDH2, INPPL1,
INTS1, INTS10, INTS12, INTS13, INTS14, INTS15, INTS3, INTS5, INTS6, INTS8, IPO13, IPO4, IPO5, IPO7, IPO8, IPO9, IQCB1, IQGAP1, IQGAP2, IQGAP3, IQSEC1, IRAK1, IRGQ, IRS4, IST1,
ISY1, ITGA4, ITGA5, ITGAV, ITGB1, ITGB2, ITGB4, ITPK1, ITSN2, JUP, KANK2, KANSL1, KARS1, KAT2A, KBTBD6, KCNAB1, KCNH2, KCTD12, KDM1A, KEAP1, KHDRBS1, KHSRP, KIDINS220, KIF11, KIF21A,
KIF24, KIF27, KIF2A, KIF2C, KIF4A, KIF5A, KIF5B, KIF5C, KIFBP, KLB, KLC1, KLHL12, KMT2D, KNL1, KPNA1, KPNA2, KPNA4, KPNB1, KRT1, KRT10, KRT13, KRT14, KRT15, KRT16, KRT17,
KRT18, KRT19, KRT2, KRT24, KRT27, KRT3, KRT31, KRT33B, KRT35, KRT4, KRT5, KRT6A, KRT6B, KRT6C, KRT7, KRT71, KRT73, KRT75, KRT76, KRT77, KRT78, KRT8, KRT80, KRT82, KRT85,
KRT9, KTI12, KTN1, KYAT3, L3MBTL3, LACTB, LAD1, LAMA5, LAMB1, LAMB2, LANCL1, LARP1, LARP1B, LARP4, LARP4B, LARS1, LAS1L, LASP1, LBR, LCP1, LDHA, LDHAL6A, LDHB, LDLRAP1, LENG9,
LEO1, LETM2, LGALS1, LGALS3BP, LGALS7B, LGMN, LIG3, LIMA1, LIMS1, LIN28B, LIN7A, LLGL1, LMAN2, LMNA, LMNB1, LMO7, LONP1, LPCAT1, LPCAT2, LRBA, LRPPRC, LRRC1, LRRC15, LRRC40, LRRC47,
LRRC59, LRRC8C, LRRK2, LRWD1, LSM1, LSM12, LSM14A, LSM14B, LSM2, LSM3, LSM4, LSM6, LSM7, LTV1, LUC7L, LUC7L2, LUC7L3, LUZP2, LYAR, LYPLA1, LYPLA2, LYZ, M6PR, MACF1, MACROD1,
MACROH2A1, MAD1L1, MAGED2, MAGEE2, MAGOH, MAGOHB, MAGT1, MAP1A, MAP1B, MAP1LC3A, MAP1S, MAP2K2, MAP2K3, MAP2K4, MAP2K7, MAP3K11, MAP4, MAP4K4, MAP7, MAP7D1, MAPK1, MAPK12, MAPK14, MAPK8, MAPKAP1,
MAPRE1, MARCKS, MARCKSL1, MARK1, MARK2, MARK3, MARK4, MARS1, MAT2A, MATR3, MAX, MBD3, MBNL1, MCCC2, MCM2, MCM3, MCM4, MCM5, MCM6, MCM7, MDH2, MDN1, ME2, MED1, MED12,
MED12L, MED16, MED17, MED4, MELK, MEMO1, MEPCE, MET, METTL1, METTL13, METTL16, MGME1, MICU1, MICU2, MIDEAS, MIF, MISP, MKI67, MLEC, MLH1, MLKL, MLLT1, MMS19, MOB1A, MOGS,
MORF4L1, MORF4L2, MOV10, MPG, MPHOSPH10, MPO, MPP1, MPP2, MRE11, MRM1, MRM3, MRPL11, MRPL12, MRPL13, MRPL15, MRPL18, MRPL19, MRPL22, MRPL40, MRPL41, MRPL43, MRPL48, MRPL9, MRPS11, MRPS12,
MRPS14, MRPS15, MRPS16, MRPS17, MRPS18B, MRPS18C, MRPS2, MRPS22, MRPS23, MRPS26, MRPS27, MRPS28, MRPS31, MRPS34, MRPS35, MRPS6, MRPS7, MRPS9, MRTO4, MSH2, MSH3, MSH5, MSH6, MSN, MTA2,
MTA3, MTAP, MTDH, MTFMT, MTHFD1, MTHFD1L, MTHFD2, MTPN, MTREX, MVP, MYBBP1A, MYC, MYCBP2, MYH10, MYH13, MYH14, MYH4, MYH7, MYH7B, MYH9, MYL1, MYL12B, MYL4, MYL6, MYLK2,
MYO15B, MYO18A, MYO1B, MYO1C, MYO1D, MYO1E, MYO1F, MYO5C, MYO6, MYO9A, MYO9B, NAA10, NAA15, NAA38, NACA, NACC1, NAP1L1, NAP1L4, NAPA, NAPG, NARS1, NARS2, NASP, NAT1, NAT10,
NBN, NBR1, NCAPD2, NCAPD3, NCAPG, NCAPH, NCBP1, NCDN, NCKAP1L, NCLN, NCOA3, NCOA5, NCOA7, NCOR1, NCOR2, NCSTN, NDC80, NDUFA2, NDUFA5, NDUFA8, NDUFA9, NDUFB4, NDUFS1, NDUFS2, NDUFS3,
NDUFV2, NEBL, NECAP2, NEDD4, NEFH, NEK1, NEK9, NELFA, NELFB, NELFCD, NELFE, NEXN, NF1, NFATC2IP, NFIC, NFKB1, NFKB2, NHP2, NIBAN1, NIBAN2, NIF3L1, NIP7, NIPBL, NIPSNAP1, NIPSNAP2,
NKRF, NKTR, NME1, NME2, NMT1, NOA1, NOB1, NOC2L, NOC3L, NOC4L, NOLC1, NOM1, NOMO1, NOMO2, NONO, NOP10, NOP14, NOP16, NOP2, NOP53, NOP56, NOP58, NOP9, NOTCH3, NPLOC4,
NPM1, NQO1, NQO2, NR2C2, NR2F2, NR2F6, NRDC, NRG1, NRIP1, NSF, NSMAF, NSUN2, NSUN4, NSUN5, NTPCR, NUAK1, NUCLEOLIN, NUDC, NUDCD3, NUDT1, NUDT16L1, NUDT21, NUF2, NUMA1, NUP107,
NUP133, NUP153, NUP155, NUP160, NUP188, NUP205, NUP210, NUP214, NUP37, NUP88, NUP93, NUP98, NUSAP1, NXF1, OAT, OGDH, OGDHL, OLA1, OPLAH, ORC2, ORC3, OTULINL, OXSR1, P4HA1, P4HB,
PA2G4, PABPC1, PABPC3, PABPC4, PABPN1, PACS1, PAFAH1B2, PAFAH1B3, PAICS, PAIP2, PAK1, PAK4, PALM2AKAP2, PAN2, PARP1, PARP4, PARVA, PARVB, PAXBP1, PAXIP1, PBRM1, PBXIP1, PCBD1, PCBP1, PCBP2,
PCF11, PCLO, PCM1, PCMT1, PCNA, PCNT, PDAP1, PDCD10, PDCD5, PDCD6, PDCD6IP, PDF, PDHA1, PDHB, PDIA3, PDIA4, PDIA6, PDLIM5, PDLIM7, PDPK1, PDXK, PEBP1, PECR, PEF1, PEG10,
PEG3, PELO, PELP1, PES1, PFDN2, PFKFB3, PFKL, PFKM, PFKP, PFN1, PFN2, PGAM2, PGAM5, PGAP1, PGD, PGK1, PGM3, PHB1, PHB2, PHF5A, PHGDH, PHLDA3, PI4KA, PIAS1, PICALM,
PIGK, PIK3R2, PIK3R4, PIM1, PIN1, PIP, PIP4K2A, PKM, PKMYT1, PKN1, PKN2, PKP1, PKP3, PLAA, PLCD3, PLCE1, PLEC, PLIN3, PLK1, PLOD1, PLOD3, PLRG1, PLS1, PLS3, PMM1,
PMVK, PNN, PNO1, PNP, PNPLA6, POF1B, POFUT2, POGZ, POLD1, POLD3, POLDIP3, POLE, POLG, POLR1A, POLR1B, POLR1C, POLR1E, POLR1F, POLR1G, POLR2A, POLR2B, POLR2C, POLR2D, POLR2E, POLR2H,
POLR2I, POLR3A, POLR3C, POLR3D, POLR3E, POLRMT, POM121, POP1, POP4, POP5, POTEKP, PPA1, PPA2, PPFIA1, PPIA, PPID, PPIE, PPIG, PPIH, PPIL1, PPIL4, PPL, PPM1A, PPM1B, PPM1D,
PPP1CA, PPP1CB, PPP1CC, PPP1R10, PPP1R12A, PPP2CA, PPP2CB, PPP2R1A, PPP2R1B, PPP2R2A, PPP2R2B, PPP3CB, PPP5C, PPP6C, PPRC1, PPT1, PRCC, PRDX1, PRDX2, PRDX3, PRDX4, PRDX6, PRH2, PRKAA1, PRKAA2,
PRKAB1, PRKAB2, PRKACA, PRKACB, PRKAG1, PRKAG2, PRKAR2A, PRKCA, PRKCB, PRKCD, PRKCI, PRKCSH, PRKCZ, PRKDC, PRMT1, PRMT5, PRP4K, PRPF19, PRPF3, PRPF31, PRPF38B, PRPF39, PRPF4, PRPF40A, PRPF6,
PRPF8, PRPH, PRPS2, PRR14L, PRR4, PRRC2A, PRRC2C, PSIP1, PSMA1, PSMA2, PSMA3, PSMA4, PSMA5, PSMA6, PSMA7, PSMB1, PSMB2, PSMB3, PSMB4, PSMB5, PSMC1, PSMC2, PSMC3, PSMC4, PSMC5,
PSMC6, PSMD1, PSMD11, PSMD12, PSMD13, PSMD14, PSMD2, PSMD3, PSMD4, PSMD5, PSMD6, PSMD7, PSMD9, PSME3, PSME4, PSMG1, PSMG2, PSPC1, PSTPIP2, PTBP1, PTBP2, PTBP3, PTCD3, PTGES2, PTGES3,
PTGS2, PTK2B, PTP4A3, PTPN11, PTPN14, PTPN23, PTRH2, PUF60, PUM1, PUM2, PUM3, PURA, PURB, PUS1, PUS7, PWP1, PWP2, PYCR1, PYCR3, PYGB, PYGL, PYM1, QARS, QKI, QPCT,
RAB10, RAB11B, RAB11FIP5, RAB13, RAB15, RAB1A, RAB33B, RAB35, RAB39A, RAB3GAP2, RAB5C, RAB7A, RAC1, RAC2, RACGAP1, RACK1, RAD18, RAD21, RAD50, RAE1, RAF1, RALY, RAMAC, RAN, RANBP1,
RANBP2, RANBP6, RANBP9, RANGAP1, RAP1B, RAP2B, RARS1, RARS2, RASSF1, RASSF5, RAVER1, RB1, RBBP4, RBBP5, RBBP6, RBBP7, RBM10, RBM12, RBM12B, RBM14, RBM15, RBM15B, RBM17, RBM19, RBM22,
RBM26, RBM27, RBM28, RBM3, RBM34, RBM39, RBM4, RBM42, RBM45, RBM4B, RBM7, RBM8A, RBMX, RBMXL2, RBSN, RCBTB1, RCC1, RCC2, RCN2, RCOR1, RDX, RECQL, RELA, RFC1, RFC2,
RFC3, RFC4, RFC5, RFX1, RFX5, RHOT1, RHOT2, RIF1, RIMS2, RING1, RIOK1, RNF130, RNF17, RNF2, RNF32-DT, RNGTT, RNH1, RNMT, RNPEP, RNPS1, RO60, ROCK2, RPA1, RPA2, RPA3,
RPAP1, RPAP3, RPF2, RPL10, RPL10A, RPL10L, RPL11, RPL12, RPL13, RPL13A, RPL14, RPL15, RPL17, RPL18, RPL18A, RPL19, RPL21, RPL22, RPL22L1, RPL23, RPL23A, RPL24, RPL26, RPL26L1, RPL27,
RPL27A, RPL28, RPL29, RPL3, RPL30, RPL31, RPL32, RPL34, RPL35, RPL35A, RPL36, RPL36A, RPL36AL, RPL37, RPL37A, RPL38, RPL4, RPL5, RPL6, RPL7, RPL7A, RPL7L1, RPL8, RPLP0, RPLP1,
RPLP2, RPN1, RPN2, RPP30, RPP38, RPS10, RPS11, RPS12, RPS13, RPS14, RPS15, RPS15A, RPS16, RPS17, RPS18, RPS19, RPS2, RPS20, RPS21, RPS23, RPS24, RPS25, RPS26, RPS27, RPS27L,
RPS28, RPS29, RPS3, RPS3A, RPS4X, RPS4Y1, RPS4Y2, RPS5, RPS6, RPS6KA1, RPS6KA2, RPS6KA3, RPS6KA4, RPS6KA6, RPS6KB2, RPS7, RPS8, RPS9, RPSA, RPTN, RPUSD2, RRBP1, RRM1, RRP1, RRP12,
RRP1B, RRP8, RRS1, RSL1D1, RSRC1, RSU1, RTCA, RTCB, RTRAF, RUVBL1, RUVBL2, RXRB, S100A10, S100A11, S100A16, S100A7, S100A8, S100A9, SAAL1, SACK1H, SAFB, SAFB2, SAG, SAMHD1, SAP18,
SAR1A, SAR1B, SARS1, SART1, SART3, SCAF1, SCAF4, SCAF8, SCAMP3, SCAP, SCCPDH, SCD, SCFD2, SCRIB, SCYL1, SCYL2, SDAD1, SDC3, SDCBP, SDHA, SDHB, SEC22B, SEC23A, SEC23B, SEC24A,
SEC24B, SEC24C, SEC31A, SEC31B, SEC61A1, SEC61B, SEC63, SEH1L, SEMG2, SENP3, SEPTIN2, SEPTIN7, SEPTIN9, SERBP1, SERPINB12, SERPINB13, SERPINB2, SERPINB3, SERPINB4, SERPINB5, SERPINB8, SERPINH1, SET, SETX, SF1,
SF3A1, SF3A2, SF3A3, SF3B1, SF3B2, SF3B3, SF3B4, SF3B5, SFI1, SFMBT1, SFN, SFPQ, SFXN1, SFXN3, SGPL1, SH3BP1, SH3GLB2, SHC1, SHMT2, SHOC2, SHROOM3, SIK2, SIK3, SIN3A, SIPA1,
SKP1, SKP2, SLC16A3, SLC1A3, SLC1A5, SLC25A1, SLC25A10, SLC25A11, SLC25A12, SLC25A13, SLC25A22, SLC25A24, SLC25A3, SLC25A4, SLC25A5, SLC25A6, SLC27A2, SLC27A4, SLC2A1, SLC3A2, SLC7A5, SLFN5, SLIRP, SLIT2, SLK,
SLTM, SMAP1, SMAP2, SMARCA1, SMARCA2, SMARCA4, SMARCA5, SMARCAD1, SMARCB1, SMARCC1, SMARCC2, SMARCD1, SMARCE1, SMC1A, SMC2, SMC3, SMC4, SMCHD1, SMN2, SMPD4, SMU1, SMURF2, SNAP23, SNAPC4, SND1,
SNF8, SNRNP200, SNRNP27, SNRNP40, SNRNP70, SNRPA, SNRPA1, SNRPB, SNRPB2, SNRPC, SNRPD1, SNRPD2, SNRPD3, SNRPE, SNRPF, SNRPG, SNRPN, SNU13, SNUPN, SNW1, SNX12, SNX2, SNX3, SON, SOX15,
SP1, SPATS2L, SPECC1, SPEN, SPIN1, SPIN3, SPINDOC, SPOUT1, SPR, SPRR2A, SPRR2B, SPRR2E, SPTAN1, SPTBN1, SPTBN2, SPTLC1, SQOR, SQSTM1, SREK1, SRI, SRM, SRP14, SRP19, SRP54, SRP68,
SRP72, SRP9, SRPK1, SRPK2, SRPK3, SRPRA, SRPRB, SRPX, SRRM1, SRRM2, SRRT, SRSF1, SRSF10, SRSF11, SRSF12, SRSF2, SRSF3, SRSF4, SRSF5, SRSF6, SRSF7, SRSF8, SRSF9, SSB, SSBP1,
SSR1, SSR4, SSRP1, SSUH2, ST13, STAB1, STAG1, STAG2, STAT3, STAT5B, STAU1, STBD1, STIP1, STK10, STK24, STK3, STK31, STK33, STK38, STK4, STMN1, STOM, STON2, STRAP, STRBP,
STT3A, STUB1, STX4, STXBP2, STXBP3, SUB1, SUCLG1, SUGT1, SUMO1, SUMO2, SUMO3, SUN2, SUPT16H, SUPT5H, SUPV3L1, SURF4, SURF6, SUZ12, SVIL, SYF2, SYK, SYMPK, SYNCRIP, SYNE1, TAB1,
TAB2, TAF1, TAF12, TAF15, TAF5L, TAF9, TAGLN2, TANC2, TANK, TAOK1, TARDBP, TARS1, TARS2, TBC1D15, TBC1D2B, TBK1, TBKBP1, TBL1XR1, TBL2, TCERG1, TCF7L2, TCOF1, TCP1, TDRD5, TECR,
TEFM, TENM3, TEX10, TF, TFAM, TFB2M, TFG, TFIP11, TFPI, TFRC, TGM1, TGM2, TGM3, THAP1, THBS1, THOC1, THOC2, THOC6, THRAP3, THUMPD1, TIA1, TIAL1, TIMM50, TJP1, TJP2,
TK1, TKT, TLN1, TLN2, TMC1, TMED10, TMED2, TMED9, TMEM109, TMEM160, TMEM214, TMEM33, TMOD3, TMPO, TNFAIP2, TNIK, TNK1, TNK2, TNPO1, TNPO2, TNRC6B, TNXB, TOE1, TOMM34, TOP1,
TOP2A, TOP2B, TOR1AIP1, TOX4, TP53, TP53BP1, TPI1, TPM3, TPP1, TPR, TPX2, TRA2A, TRA2B, TRAP1, TRIM21, TRIM23, TRIM25, TRIM28, TRIM29, TRIM41, TRIM45, TRIM56, TRIP12, TRIP13, TRMT10C,
TRMT112, TRMT1L, TRMT2A, TRMT6, TRMT61A, TRPV4, TRRAP, TRUB1, TSG101, TSLIG2, TSLIG3A, TSLIG3B, TSLIG3C, TSN, TSR1, TSR2, TSSC4, TTBK2, TTC1, TTC21B, TTC27, TTC4, TTC9C, TTK, TTLL12,
TTN, TUBA1A, TUBA1B, TUBA1C, TUBA3C, TUBA3E, TUBA4A, TUBA8, TUBAL3, TUBB, TUBB1, TUBB2A, TUBB3, TUBB4A, TUBB4B, TUBB6, TUBB8, TUBG1, TUBGCP2, TUBGCP3, TUBGCP4, TUFM, TUT4, TWF1, TXN,
TXNL4A, TYMP, TYMS, U2AF1, U2AF2, U2SURP, UBA1, UBA5, UBA52, UBA7, UBAP2L, UBB, UBC, UBD, UBE2L3, UBE2M, UBE2N, UBE2NL, UBE2Q1, UBE2S, UBE3C, UBL4A, UBL5, UBN1, UBR2,
UBR3, UBR4, UBR5, UBTF, UCHL5, UCK2, UFL1, UHRF1, ULK3, UMPS, UNC45A, UNC80, UPF1, UPF2, UQCRC2, URI1, USO1, USP10, USP15, USP19, USP24, USP39, USP48, USP7, USP9X,
UTP14A, UTP18, UTP23, UTP3, UTRN, VAMP8, VAPA, VARS1, VARS2, VASP, VCAM1, VCL, VCP, VDAC1, VDAC2, VIM, VIRMA, VMAC, VPS26A, VPS28, VPS33A, VPS33B, VPS35, VPS36, VPS41,
VPS4A, VPS51, VRK1, VSIG8, VTA1, VTN, WAPL, WASF1, WASF2, WASHC5, WBP2, WBP4, WDFY3, WDR11, WDR18, WDR26, WDR33, WDR36, WDR45B, WDR5, WDR62, WDR77, WEE1, WIZ, WNK4,
WRN, WRNIP1, XAB2, XPO1, XPO4, XPO5, XPO6, XPO7, XPOT, XRCC4, XRCC5, XRCC6, XRN1, XRN2, YAE1, YARS1, YARS2, YBEY, YBX1, YBX3, YEATS4, YES1, YLPM1, YME1L1, YTHDC1,
YTHDC2, YTHDF2, YTHDF3, YWHAB, YWHAE, YWHAG, YWHAH, YWHAQ, YWHAZ, YY1, ZBED4, ZBTB7C, ZC3H11A, ZC3H13, ZC3H14, ZC3H15, ZC3H18, ZC3H4, ZC3HAV1, ZC3HAV1L, ZC3HC1, ZCCHC3, ZCCHC8, ZFP91, ZFR,
ZMPSTE24, ZNF121, ZNF148, ZNF281, ZNF300, ZNF326, ZNF510, ZNF512B, ZNF622, ZNF638, ZNF787, ZNHIT2, ZRANB2, ZSWIM9, ZW10, ZWILCH, ZYX

Link: http://www.ncbi.nlm.nih.gov/gene/9343
